# complex cortical dysplasia with other brain malformations 2

Organism: Caenorhabditis elegans
Source: Alliance of Genome Resources disease annotations
Evidence codes: IEA electronic annotation

A complex cortical dysplasia with other brain malformations that has material basis in autosomal dominant inheritance of heterozygous mutation in the kinesin family member 5C (KIF5C) gene on chromosome 2q23.

Associated genes (1):
- unc-116 (Kinesin heavy chain): implicated via orthology, IEA based on KIF5C (Hsa)

Identifier: DOID:0090133
Synonyms: CDCBM2
Parent terms: is a autosomal dominant disease; is a complex cortical dysplasia with other brain malformations
